# GAL3ST3

Organism: Homo sapiens
Source: Harmonizome dataset Pathway Commons Protein-Protein Interactions
Set type: interacting protein
Association: protein-protein associations from low-throughput or high-throughput protein-protein interaction data
Measurement: association by data aggregation

galactose-3-O-sulfotransferase 3. This gene encodes a member of the galactose-3-O-sulfotransferase protein family. The product of this gene catalyzes sulfonation by transferring a sulfate group to the 3' position of galactose in N-acetyllactosamine in both type 2 (Gal-beta-1-4GlcNAc-R) oligosaccharides and core-2-branched O-glycans, but not on type 1 or core-1-branched structures. This gene, which has also been referred to as GAL3ST2, is different from the GAL3ST2 gene located on chromosome 2 that encodes a related enzyme with distinct tissue distribution and substrate specificities, compared to galactose-3-O-sulfotransferase 3. [provided by RefSeq, Jul 2008] (NCBI Entrez Gene Database, 89792)

Genes (1):
ONECUT1

Link: http://www.ncbi.nlm.nih.gov/gene/89792
